Organism: Homo sapiens
Source: Gene Ontology annotations
Aspect: biological process
Evidence codes: IBA biological aspect of ancestor; IEA electronic annotation; ISS sequence or structural similarity; NAS non-traceable author statement

Genes annotated directly (5):
- CNTNAP2 (contactin associated protein 2): involved in, NAS PMID:11352571
- PAFAH1B1 (platelet activating factor acetylhydrolase 1b regulatory subunit 1): involved in, ISS PMID:10729324
- SPTBN4 (spectrin beta, non-erythrocytic 4): acts upstream of or within, ISS
- SOD1 (superoxide dismutase 1): involved in, ISS
- DRD1 (dopamine receptor D1): involved in, ISS

Genes annotated directly: involved in, IBA (6):
- CACNG2 (calcium voltage-gated channel auxiliary subunit gamma 2)
- CACNG3 (calcium voltage-gated channel auxiliary subunit gamma 3)
- CACNG4 (calcium voltage-gated channel auxiliary subunit gamma 4)
- CACNG5 (calcium voltage-gated channel auxiliary subunit gamma 5)
- CACNG7 (calcium voltage-gated channel auxiliary subunit gamma 7)
- CACNG8 (calcium voltage-gated channel auxiliary subunit gamma 8)

Genes annotated directly: involved in, IEA (5):
- OPRM1 (opioid receptor mu 1)
- PENK (proenkephalin)
- RGS21 (regulator of G protein signaling 21)
- S1PR1 (sphingosine-1-phosphate receptor 1)
- SCN11A (sodium voltage-gated channel alpha subunit 11)

Further genes annotated to more specific terms (23):
MYH14, MTOR, GRIA1, KCNMB4, KCNMB2, KCNMB1, KCNMB3, SCN4B, SCN1B, P2RX1, KCNA1, GPER1, NPR2, KCNA2, ANK3, KCND2, KCNK4, CHRNA1, SCN2A, CNTNAP1, ASIC5, KCNK2, SCN9A

GO term: transmission of nerve impulse
The neurological system process in which a signal is transmitted through the nervous system by a combination of action potential propagation and synaptic transmission.
Identifier: GO:0019226
Synonyms: conduction of nerve impulse; signal transmission along a neuron
Parent terms: is a nervous system process; part of cell communication
Child terms with annotated genes: neuronal action potential propagation (2); neuronal action potential (22)
